Organism: Homo sapiens
Source: Harmonizome dataset GO Biological Process Annotations 2015
Set type: biological process

Genes (140):
ATF1, ATF2, BCL10, BIRC2, BIRC3, BTK, CARD9, CASP8, CD14, CD36, CD86, CDK1, CHUK, CLEC7A, CNPY3, COLEC12, CREB1, CTSB, CTSK, CTSL, CTSS, CYLD, DMBT1, DUSP3, DUSP4,
DUSP6, DUSP7, ELK1, FADD, FCN1, FFAR2, FOS, HSP90B1, HSPD1, IFIH1, IKBKB, IKBKE, IKBKG, IRAK1, IRAK2, IRAK3, IRAK4, IRF3, IRF7, ITCH, ITGAM, ITGB2, JUN, LBP, LGMN,
LSM14A, LY96, MAP2K1, MAP2K2, MAP2K3, MAP2K4, MAP2K6, MAP2K7, MAP3K1, MAP3K7, MAPK1, MAPK10, MAPK11, MAPK14, MAPK3, MAPK7, MAPK8, MAPK9, MAPKAPK2, MAPKAPK3, MARCO, MAVS, MEF2A, MEF2C, MYD88,
NFKB1, NFKB2, NFKBIA, NFKBIB, NOD1, NOD2, OTULIN, PELI1, PELI2, PGLYRP1, PGLYRP2, PGLYRP3, PGLYRP4, PIK3AP1, PIK3C3, PIK3R4, PPP2R5D, PRKCE, REG3G, RELA, RFTN1, RIGI, RIPK1, RIPK2, RIPK3,
RPS27A, RPS6KA1, RPS6KA2, RPS6KA3, RPS6KA5, S100A14, SARM1, TAB1, TAB2, TAB3, TANK, TBK1, TICAM1, TIRAP, TLR1, TLR10, TLR2, TLR3, TLR4, TLR5, TLR6, TLR7, TLR8, TLR9, TNFAIP3,
TNIP1, TNIP2, TNIP3, TRAF3, TRAF6, TRIL, TRIM5, UBA52, UBB, UBC, UBE2D1, UBE2D2, UBE2D3, UBE2N, UNC93B1

Gene list: pattern recognition receptor signaling pathway
Any series of molecular signals generated as a consequence of a pattern recognition receptor (PRR) binding to one of its physiological ligands. PRRs bind pathogen-associated molecular pattern (PAMPs), structures conserved among microbial species, or damage-associated molecular pattern (DAMPs), endogenous molecules released from damaged cells. (Gene Ontology, GO_0002221)
Link: http://amigo.geneontology.org/amigo/term/GO:0002221
